ALPK2 (Homo sapiens): relations recorded in curated interaction databases

ALPK2 interacts with ARRB1 (BioGRID) [PMID 33961781]; ARRB2 (BioGRID) [PMID 33961781]; C2CD4B (BioGRID) [PMID 33961781]; CERK (BioGRID) [PMID 33961781]; CSNK1G3 (BioGRID) [PMID 33961781]; FBXO45 (BioGRID) [PMID 33961781]; H1-4 (IntAct/BioGRID) [PMID 30021884]; HYPK (BioGRID) [PMID 33961781]; MYCBP2 (BioGRID) [PMID 33961781]; NAA10 (BioGRID) [PMID 33961781]; NAA15 (BioGRID) [PMID 33961781]; NAA16 (BioGRID) [PMID 33961781]; NEK4 (IntAct/BioGRID) [PMID 25798074]; OBSL1 (BioGRID) [PMID 33961781]; PCNA (IntAct) [PMID 26030842]; SPRYD3 (BioGRID) [PMID 33961781]; STN1 (BioGRID) [PMID 33961781]; TRIM41 (BioGRID) [PMID 33961781]; TRIP6 (BioGRID) [PMID 33961781]; TYW3 (BioGRID) [PMID 33961781]; VAPA (BioGRID) [PMID 33961781]; VAPB (BioGRID) [PMID 33961781]; VIRMA (BioGRID) [PMID 29507755].